microRNA set: TADA2B
Species: Homo sapiens
Database: miEAA, miRTarBase mature

microRNAs (24):
hsa-miR-106b-5p, hsa-miR-124-3p, hsa-miR-1265, hsa-miR-155-5p, hsa-miR-15a-5p, hsa-miR-15b-5p, hsa-miR-16-5p, hsa-miR-17-5p, hsa-miR-195-5p, hsa-miR-20a-5p, hsa-miR-20b-5p, hsa-miR-224-5p, hsa-miR-2392, hsa-miR-4475, hsa-miR-4645-3p, hsa-miR-4764-5p, hsa-miR-511-3p, hsa-miR-519d-3p, hsa-miR-548an, hsa-miR-5582-5p, hsa-miR-6124, hsa-miR-651-3p, hsa-miR-7845-5p, hsa-miR-93-5p
